# OTX2 (orthodenticle homeobox 2)

Organism: Homo sapiens
Source: ChEA3 tissue library, ovary
Content: genes co-expressed with the factor in samples of this tissue

Co-expressed genes (300):
HES3, VAT1L, PMEL, WNT8A, GHRH, CER1, RP11-640N20.9, LIN28A, POU5F1, GET1P1, COL2A1, VRTN, EDNRB, SPSB4, PRTG, TUBB2B, ZIC2, TAC3, RP1-302G2.5, RP11-486M3.3, FGFBP3, RP11-241F15.9, WNT10B, PAMR1, KRTAP13-4,
RP11-132A1.6, ZSCAN10, RP11-29O6.2, GBX2, RP11-83M16.4, ART5, RP11-318G8.1, TUBB2A, MLN, NR6A1, CST11, GLIPR1L1, WNT1, TEX13B, SOX21, RAB28P4, GIP, TAGLN3, CNTNAP2, DBX1, GABBR1, ERICH2, RPL39P38, LHX2, NKX1-2,
SOX2, CLYBL, TRIM71, SLC35F1, GYG2, RP11-277E18.2, RP11-168A11.4, AMELY, SLC2A3, MVD, TCEAL7, MUSTN1, XKR8, OLIG3, AC018641.7, PFKFB4, SLC7A3, DRAXIN, H2BW1, AC104306.4, SBK2, RPL3P13, GDPD2, BEND5, AC090774.2,
EXOC3L1, AC007881.4, HAUS4, NES, GAP43, RAC3, NMNAT1P3, RP11-435I10.3, RP11-712C19.1, VCX2, RP11-585F1.8, NPIPB11, PRDM14, EPO, RP11-119H12.3, FDPSP6, XPNPEP1, GABRG2, VCX3A, ADAM23, TPT1P7, RP4-798A17.5, RP11-533K9.3, RPS3AP6, CDX1,
GALR3, VCX, STOML3, ARID3B, RP11-732A19.1, ASMTL, MAD2L2, TRAPPC13P1, RPL21P126, EEF1A1P41, RP11-88H1.1, DEFB134, RP11-744K17.3, CTB-88F18.3, OPTC, FDFT1, ZNF603P, RP11-303G3.6, SEMA6A, VN1R46P, AC009474.2, RP11-416H1.1, OR5D3, AMPH, RP11-565J7.1,
RP11-281J9.1, LARP7, OR10AG1, TTYH1, ABC13-48559800H2.2, KRTAP19-3, CAPN11, GTF2A1L, MMS19, FSD1, RMI2, PAX3, RP11-432M8.13, RPLP0, ATP1B3P1, TESK2, CFDP1, CRABP1, SNX18P8, RBPMS, HDAC3, CTNNBIP1, RP11-227H15.7, RP11-591L14.1, RP11-307O1.1,
NPM1P17, RP4-669L17.8, ARHGEF25, CLDN6, SOX3, TRAJ49, ST6GALNAC3, SALL1, ZFR2, C8orf58, RP11-295H24.3, SNRPN, RP3-431C21.1, FRAT2, HNRNPCP9, ZNF581, PKDCC, SPATA31A5, COPG2, LTA4H, SYCP2L, CTD-2312P21.1, PODXL, RSL24D1P11, BLMH,
JPH4, RP5-831C21.1, RND2, AC012314.1, AC012314.2, AC012314.3, AC012314.4, AC012314.5, AC012314.6, RP11-753E22.2, AVP, FKBP1B, RPL23AP28, FTH1P14, MMP23A, TPMTP4, NANOS2, NASP, OR2H2, VCX3B, SLC5A12, ACVR1C, NPIPA3, RPS20P1, APOBEC3AP1,
XCL1, SP5, COL4A6, APBB1, AL357140.1, CHD1L, TSPAN18, RPL23AP4, FLT3, OR4C50P, OR5M11, CIB2, PUDP, ERG28, OC90, OR10H3, CDRT4, NKX6-1, OR5T1, DAZL, RP11-241K18.2, DEFB109D, AC007326.1, FAM218BP, FYN,
NPS, MDK, COL26A1, SALL2, AC087163.3, C22orf31, RPL39P33, BACC1, CTD-2007H13.1, AC092933.3, ARMC12, CDX4, CSRP2, NXF4, KLHDC3, WNT8B, PLPPR5, FAM47C, YWHABP1, RP11-267M23.7, TUBB4BP6, DNMT3B, CPNE4, NF1P8, RPL12P46,
RP11-34P13.15, FOXD4L3, SFRP2, RP11-57A19.4, AF038458.4, CTB-134H23.2, CTXN2, TCHHL1, IGKV2-10, TTN, H2BW2, SALL4, MARCHF10, FIGNL2, CTC-563A5.4, GPR119, OR4D7P, RP11-155G14.5, TMSB15A, JAM3, AC009477.7, PIWIL3, DACT1, MYL6B, AC109829.1,
DCLK1, SLC25A1, FZD7, GH2, TRAJ35, AC073325.2, RPL19P13, LMOD2, OR10AD1, ABCA10, CTB-50L17.10, RP5-1049N15.2, INTS4P1, GGT7, RP11-101E19.7, MCHR1, LGALS14, KRTAP21-1, CTAGE12P, AQP7P5, RPS23P10, UNC79, C8orf89, RAB28P2, EFNB3
